Organism: Mus musculus
Source: CellMarker 2.0
Tissue: Bone marrow
Condition: normal

Marker genes (1):
- Ly6g (lymphocyte antigen 6 family member G): experiment (PMID 35418110)

Cell type: Naive mature neutrophil, Bone marrow
Papers: Generation of resolving memory neutrophils through pharmacological training with 4-PBA or genetic deletion of TRAM. Cell death & disease 2022 (PMID 35418110)
